Gene set: SPI1 (mouse)
Species: Mus musculus
Database: Enrichr library TRANSFAC and JASPAR PWMs
Set type: genes with a predicted binding motif of a transcription factor near the promoter
Resource: http://jaspar.genereg.net/html/DOWNLOAD/

Genes (1678):
Marchf11, Septin12, 1700012B07Rik, 1700013G24Rik, 1810055G02Rik, 1810065E05Rik, 2510039O18Rik, 3300002I08Rik, Marchf4, 4833420G17Rik, 4930522H14Rik, 4930562C15Rik, 4930567H17Rik, 4933409G03Rik, Marchf6, 6030498E09Rik, Marchf7, 9430038I01Rik, A1cf, A530064D06RIK, A630001G21Rik, AA960436, Aadacl4fm1, Aadacl4fm4, Abca9,
Abcd3, Abcg5, Abhd12b, Abhd6, Abi1, Abi3, Abr, Acsm5, Acss3, Actl6b, Actn2, Actr3, Actr5, Actrt1, Actrt3, Acvr1, Acvr1b, Adam34l, Adam6a, Adamts10, Adamts4, Adamts5, Adap1, Adarb2, Adck2,
Adcy8, Adgre1, Adgrg6, Adh6a, Adora1, Adpgk, Adra1d, Aebp1, Afap1l1, Aff3, Afg1l, Afm, Agtr1a, AI413582, AI462493, AI646023, AI848100, Aicda, Aifm2, Aipl1, Ak8, Akain1, Akap14, Aktip, Aldh1a2,
Aldoa, Aldoart1, Alg1, Alg8, Alox12, Alox12b, Alox5ap, Alpk1, Amt, Anapc13, Angel1, Angel2, Angpt4, Ank2, Ankub1, Ano3, Ano8, Antxr1, Anxa1, Anxa9, Aoc2, Ap1g2, Ap3b2, Aph1a, Apoa1,
Apobec1, Apoc2, Apol8, Apon, Appl1, Aqp2, Aqp6, Aqp9, Arap1, Arhgap22, Arhgap45, Arhgef15, Arl6ip4, Arl9, Arln, Armcx5, Arsg, Arxes1, As3mt, Asb12, Asb3, Ascc2, Asgr2, Asnsd1, Asphd1,
Atn1, Atosb, Atp10a, Atp13a4, Atp1a1, Atp1b2, Atp2a2, Atp6ap2, Atp6v1e1, Atp6v1g3, Atp6v1h, Atp8b3, Atxn10, Atxn7l1, AU021092, Auh, Auts2, Azi2, B3GNT1, B3gnt3, B3gnt8, B4galt5, B9d2, Baat, Bag1,
Bak1, Basp1, Bax, Baz2a, BB287469, Bbs5, BC021785, BC021891, BC023829, BC028528, BC037034, BC048507, BC048671, BC051070, Bcl11b, Bcl2a1a, Bcl2a1b, Bcl2a1c, Bcl2a1d, Bcl2l2, Bcl6b, Bdkrb2, Bglap2, Bhlha9, Bicd1,
Blcap, Bmpr1b, Bnip2, Boll, Borcs6, Bpi, Brdt, Brinp2, Btbd2, Btbd3, Btbd35f4, Btg2, Btn1a1, Bub1, C130050O18Rik, C1d, C1qb, C1qc, C1qtnf1, C1qtnf5, C1qtnf6, C1rb, C2cd4c, C330018D20Rik, C5ar2,
C8b, Ca11, Ca15, Cacna1g, Cacng4, Cadps, Calml4, Caly, Camk1g, Camk2n1, Caml, Capn10, Capn12, Cask, Caskin2, Cbarp, Cbr1, Ccbe1, Ccdc106, Ccdc120, Ccdc121rt2, Ccdc121rt3, Ccdc13, Ccdc170, Ccdc3,
Ccdc38, Ccdc42, Ccdc85c, Ccdc89, Ccl20, Ccl21b, CCL21C, Ccl21e, Ccl21f, Ccl9, Ccn4, Ccnd2, Ccnd3, Ccnq, Ccs, Ccsap, Cd14, Cd1d1, Cd207, Cd209f, Cd300lf, Cd33, Cd37, Cd47, Cd52,
Cd63, Cd79b, Cd86, Cda, Cdc25a, Cdc25c, Cdc5l, Cdh22, Cdh26, Cdk18, Cdkn1a, Cdkn2a, Cds1, Ceacam20, Cecr2, Cela2a, Cep15, Cep162, Cep250, Cep85l, Cers6, Cert1, Cetn1, Cfap100, Cfap107,
Cfap276, Cfap77, Cfap90, Cftr, Chd3, Chd6, Cherp, Chic1, Chmp3, Chmp5, Chmp7, Chrm1, Chrm3, Chrm5, Chrna10, Cideb, Cimap3, Cimip3, Clca2, Clcf1, Clcn5, Clcnkb, Cldn15, Cldn19, Cldn34b1,
Cldn34b3, Cldnd2, Clec12a, Clec4b1, Clec4d, Clic5, Clic6, Clip3, Cln3, Cln6, Clpsl2, Clstn3, Cma1, Cmbl, CML3, Cnfn, Cnga3, Cnksr3, Cnot3, Cnr2, Cntnap4, Cntnap5b, Cog7, Col1a2, Col24a1,
Col4a5, Col5a2, Col6a6, Col8a2, Colec10, Colgalt2, Colq, Cotl1, Cox19, Cox6a1, Cox7a1, Cox7a2l, Coxfa4l2, Cpa2, Cpa4, Cpeb4, Cped1, Cphx1, Cpne1, Cpne4, Cpne6, Cpne7, Cps1, Cpvl, Crct1,
Creb1, Creb3l1, Creld2, Crim1, Crnn, Crygc, Csf1, Csf3r, Csk, Csnk2a2, Csrnp3, Ctc1, Ctnnd1, Ctps2, Ctsh, Ctsk, Ctsr, Cttnbp2nl, Ctu1, Cuedc2, Cxcl11, Cxcl16, Cxxc4, Cyp1a1, Cyp1a2,
Cyp2a22, Cyp2ab1, Cyp2c40, Cyp2c66, Cyp2c67, Cyp2c68, Cyp2c70, Cyp2d34, Cyp2j9, Cyp4f14, Cyp4f16, Cyp4f18, Cyp4f37, Cyp8b1, Cystm1, Cytip, Cyth1, Dbx1, Ddr1, Ddx1, Ddx20, Def6, Defb28, Defb4, Defb47, Defb8,
Dglucy, Dhdh, Hrh2, Dhx38, Dhx8, Dio1, Dip2b, Dlg3, Dlg4, Dlgap1, Dlgap2, Dlgap4, Dlx2, Dmap1, Dnah2, Dnah8, Dnajb13, Dnajc7, Dnd1, Dnmt3b, Dok2, Dok4, Dpagt1, Dpf1, Drc11,
Dusp21, Dync1li2, Dynlrb2, E230025N22Rik, Ebf1, Eddm13, Eefsec, Efnb3, Efs, EGAM-1C, Egfl8, Eif1ad4, Eif1ad6, Eif1ad8, Elapor1, Eln, Emc2, Emilin1, Emilin3, Emp1, Emp3, Enc1, Eno1b, Entpd1, Eomes,
Epas1, Epb41, Epb42, Epcip, Epdr1, Epha5, Ephb1, Ephx2, Ephx3, Epsti1, Erbb3, Ereg, Erich4, Espl1, Espn, Erf, Etv1, Etv4, Eva1b, Ezh1, F11, F12, F3, Faap24, Fabp2,
Fam111a, Fam161a, Fam167b, Fam168a, Fam193a, Fam217a, Fam229a, Fam53c, Fam98b, Fbf1, Fblim1, Fbln1, Fbp1, Fbxl15, Fbxl22, Fbxl6, Fbxo11, Fbxo16, Fbxw15, Fbxw16, Fbxw18, Fbxw21, Fbxw26, Fbxw7, Fcamr,
Fcho1, Fchsd2, Fer, Ffar3, Ffar4, Fga, Fgd4, Fgd5, Fgf1, Fgf10, Fgf14, Fgf21, Fgr, Fh1, Fip1l1, Fis1, Fktn, Fli1, Flot1, Foxf2, Foxq1, Frmd4b, Frmpd3, Frrs1, Frzb,
Fscn3, Fst, Ftl1, Ftsj1, Furin, Fut1, Fut2, Fut9, Fxyd3, Fzd8, G6pc3, Gaa, Gabra3, Gabra4, Gabrp, Gadl1, Galk1, Galnt3, Galntl6, Gap43, Garin1a, Gas2, Gas2l1, Gas2l2, Gata1,
Gata5, Gbp10, Gbp11, Gbp4, Gbp6, Gbp8, Gbp9, Gcm2, Gcsh, Gdap1l1, Gdf11, Gdf3, Gdi1, Gdpd1, Ggnbp1, Gimap1, Gipc1, Gja5, Gjb1, Gjc3, Glp2r, Glra4, Glrp1, Glt8d2, Gltp,
Gm10406, Gm14137, Gm14725, Gm2897, Gm3696, Gm4535, Gm4894, Gm614, Gm9376, Gml, Gml2, Gna15, Gnai1, Gnal, Gnb1, Gng12, Gng2, Gngt2, Gnl1, Golim4, Got1l1, Gpihbp1, Gpkow, Gpr132, Gpr137,
Gpr15, Gpr150, Gpr174, Gpr21, Gpr45, Gpr61, Gpr83, Gprasp1, Gprin2, Gramd1c, Gramd4, Grb7, Grem1, Gria4, Grik1, Grik5, Grk4, Grm6, Grn, Gsdma, Gsta2, Gsta5, Gtf2ird2, Gtf3c6, Gtpbp3,
Guca2b, Gucy1b1, Gulp1, Gys1, Gzmc, H2-M2, H2AFB1, H2al1e, H2al1m, Hadh, Hbb-b1, Hbb-b2, Hdac10, Hdac3, Heatr6, Hecw1, Herc1, Herc4, Herc6, Hexim1, Hilpda, Hivep2, Hjv, Hmbox1, Hmga1,
Hmga1b, Hmx1, Hnf1b, Hnf4a, Hnrnpm, Hopx, Hoxa9, Hoxb4, Hoxb7, Hoxd11, Hpd, Hspa14, Htr1b, Htr1d, Htr2a, Htr3a, Htr4, Htr7, Hus1, Hvcn1, Hycc1, Ide, Idh3g, Idnk, Ido2,
Ifit1bl1, Ifitm10, Ifngr2, Ifnk, Ift20, Igf2bp3, Igtp, Il12b, Il13, Il1r2, Il1rapl1, Il21r, Il23r, Il33, Il9r, Inhbc, Insyn1, Ints9, Ipo11, Ipo13, Iqcb1, Iqsec3, Irag2, Ireb2, Irf2,
Irf9, Irgm2, Isl2, Itga11, Itga2b, Itga4, Itga5, Itgb1, Itgb3, Itih4, Itk, Itpr2, Ivl, Ivns1abp, Iyd, Jazf1, Jph2, Jtb, Kalrn, Kcna6, Kcnh3, Kcnh4, Kcnj10, Kcnj15, Kcnk10,
Kcnma1, Kcns3, Kctd12b, Kctd17, Kctd2, Kdelr1, Kdm5d, Keg1, Khnyn, Kif1a, Kiss1r, Klf12, Klf2, Klhdc3, Klhl29, Klhl38, Klhl42, Klk13, Klk4, Klk8, Klri2, Kpnb1, Krt40, Krt82, Krtap17-1,
Krtap24-1, Krtap4-13, Krtap5-3, Krtcap2, Krtdap, Lactb, Lad1, Lair1, Lax1, Lce3b, Lck, Lcmt1, Ldb1, Ldb2, Lefty2, Lgals4, Lgals6, Lgals7, Lgals9, Lhx9, Limk2, Lmna, Loxhd1, Lpin2, Lpp,
Lrrn4, Lrp2, Lrp5, Lrrc4, Lrrc49, Lrrc63, Lrrc69, Lrrn3, Lrtm2, Lsm3, Lsp1, Lta, Ltb4r1, Ltb4r2, Ltf, Ltk, Luzp1, Lvrn, Ly6c1, Ly6c2, Ly6e, Lyg1, Lypd5, Lzic, Fez1, Lzts1,
Lzts2, M1ap, Macir, Mageh1, Magi2, Map3k15, Mapk13, Mapk8ip1, Mapre2, Mapre3, Marco, Mark3, Masp2, Mb, Mcam, Mcm5, Mdfi, Mdga2, Mea1, Med21, Med24, Mef2a, Mef2c, Meis2, Meis3,
Hgf, Mettl21c, Mettl27, Mettl3, Mex3b, Mfap5, Mfhas1, Mfrp, Mgam, Mgat4e, Mgat4f, Mgst1, Mindy2, Mipep, Mkrn2os, Mlana, Mlh3, Mlip, Mlkl, Mnt, Mgat1, Moxd2, Mpdu1, Mpo, Mpp7,
Mrc1, Mrgpra6, Mrpl3, Mrpl52, Mrps15, Mrps18b, Mrps28, Ms4a20, Ms4a7, Msantd4, Msh5, Mss51, Mag, Mthfd1l, Mtpn, Mttp, Mtx2, Muc20, Muc6, Mul1, Myadm, Mybpc2, Myh6, Myh7b, Myl2,
Myl3, Mylk4, Mymk, Mynn, Myo1e, Myo1g, Myocos, Myom1, Myom3, Myot, Mzb1, Naca, Nadk, Nagpa, Napa, Nav3, Ncf2, Ncf4, Nckap5, Ncor1, Ndnf, Ndufa1, Ndufv1, Nedd1, Nedd4l,
Nek9, Nenf, Neto2, Neurl1a, Neurod2, Nfam1, Nfe2l1, Nfe2l3, Nfix, Nherf2, Ninj2, Nkg7, Nkiras2, Nlrp1b, Nlrp3, Nme8, Nmnat1, Nmu, Nol4l, Npm2, Nptn, Npw, Npy, Nr1i2, Nr4a2,
Nrap, Nrg1, Nrp1, Nsg2, Nt5c1a, Ntf5, Nthl1, Ntn1, Nudt15, Nxnl1, Nxph1, Ocm, Odf4, Onecut3, Opcml, Optc, Or10al3, Or10d1, Or10g1, Or10g1b, Or11h4b, Or11m3, Or13a1, Or13a21, Or13a26,
Or13e8, Or13p5, Or14j8, Or1ad1, Or1ad6, Or1e1, Or1e21, Or2ab1, Or2d3, Or2d3b, Or2g25, Or2h1b, Or2h2, Or2o1, Or2r2, Or2v2, Or2y15, Or3a1c, Or4a2, Or4c118, Or4c3, Or4c3d, Or4c52, Or4e2, Or4f14d,
Or4p18, Or4x11, Or51a6, Or51f2, Or51k2, Or52b3, Or52e18, Or52n5, Or52s1, Or56a4, Or5al5, Or5aq7, Or5b116, Or5bw2, Or5d39, Or5l13, Or5p54, Or5p57, Or6c33, Or6c69c, Or6c8, Or6c8b, Or6x1, Or6z7, Or7a35,
Or7e166, Or7e168, Or7e176, Or8b12, Or8b1c, Or8c8, Or8d1b, Or8h8, Or8k33, Or8k36, Or8k38, Or8u3, Or8u9, Or9g19, Or9s15, Orc4, Osbp, Osbpl5, Oscp1, Ostn, Otop2, Ovca2, P2rx1, P2ry6, Pabpc5,
Padi1, Padi3, Pagr1a, Pah, Paip2b, Pank1, Pappa, Parp8, Pate8, Pate9, Patl2, Pax1, Pax2, Pbk, Pcdh19, Pcdhb9, Pcdhga7, Pcp2, Pdcd1, Pdcd10, Pdcd7, Pde1c, Pde2a, Pde3a, Pde4b,
Pde6c, Pde8b, Pdgfb, Pdha2, Pdilt, Pdk1, Pdzd4, Pdzd9, Pebp4, Pecam1, Pfdn6, Pfkfb2, Pgap2, Pgap3, Ggt1, Pglyrp4, Phactr1, Phactr3, Phf21a, Phf8, Phip, Phka2, Phlpp2, Phyhd1, Pias1,
Piezo2, Pigl, Pik3c2b, Pik3cd, Pik3cg, Pik3r5, Pinx1, Pitx1, Pla2g10, Pla2g12b, Pla2g15, Pla2g2d, Pla2g4d, Platr26, Plaur, Plb1, Plbd2, Plcb2, Plec, Plekha4, Plekhb1, Plekhh1, Plet1, Plin1, Plpp2,
Pls3, Plscr4, Plvap, Plxnc1, Plxnd1, Pmf1, Pnma5, Pnoc, Pnp, Pnpla1, Pnpla3, Poc5, Poll, Pop4, Potefam1, Pou2af3, Pou2f1, Pou2f3, Pp2d1, Ppargc1a, Ppargc1b, Ppm1m, Ppp1r14d, Ppp1r18, Ppp1r36,
Ppp2r2b, Ppp2r2c, Ppp4r3a, Ppy, Pramel11, Pramel16, Prap1, Prdm12, Prdm6, Prelid1, Prelp, Prep, Prf1, Prkacb, Prkar1a, Prkar2a, Prkg1, Prl8a6, Prmt5, Prpf31, Prpf38b, Prr15l, Prr3, Prr30, Prrx1,
Prss16, Prss22, Prss27, Prss39, Prss50, Prxl2c, Psd, Ptafr, Pthlh, Ptk2b, Ptpn18, Ptpn22, Ptpn3, Ptpn9, Ptprh, Ptprj, Ptprn, Pts, Pwwp3b, Pwwp4a, Pyroxd2, Pzp2, Qpct, R3hdm4, Rab39a,
Rab4a, Rab7, Rab8b, Rab9b, Rac2, Rad51b, Rad54l2, Rai1, Ramp1, Ramp2, Rangrf, Rapgef2, Rapgef4, Rara, Rarg, Rasal2, Rasd1, Rassf9, Rbfox1, Rbfox2, Rbm12, Rcn3, Rdh12, Rdh13, Rdh8,
Rell1, Rell2, Ret, Retreg1, Rex2, Rfpl4b, Rftn2, Rfx7, Rfxap, Rgs10, Rgs20, Rgs5, Rgs7, Rgs9, Rhcg, Rhd, Rhobtb2, Rhoj, Riiad1, Rilpl2, Rin2, Rlig1, Rln1, Rln3, Rnf103,
Rnf111, Rnf121, Rnf183, Rnf41, Rnf6, Rnft2, Rnh1, Rorc, Rpa1, Rpl8, Rpp40, Rps19, Rps23rg1, Rps5, Rps6kc1, Rrs1, Rtcb, Rtl5, Rtn4rl1, Rufy2, Rusc1, Rusc2, Rxrb, S100a9, Cabp1,
Sack1a, Sack1b, Samd3, Sat1, Sbk2, Sbk3, Scaper, Scara3, Scarf1, Scd1, Scgb1a1, Scgb3a1, Scnn1a, Scrt1, Scube3, Sdc1, Sdhd, Sdr42e1, Sec22b, Sec24b, Sec24d, Sema3b, Sema3f, Sema4a, Sema4d,
Sema6c, Sema6d, Semg1, Semp2l2b, Senp7, Sepsecs, Serinc1, Serpina3a, Serpinb1b, Serpinb6e, Serpinb9c, Serpine1, Serpini1, Setd7, Sez6, Sez6l2, Sgca, Sgk1, Sgk2, Sgms2, Spp1, Sgpp2, Sh2b3, Sh2d1b1, Sh2d7,
Sh3bp2, Sh3tc1, Sh3tc2, Shh, Shisa5, Shisal1, Shkbp1, Shmt2, Shq1, Shtn1, Siglece, Siglech, Sipa1l3, Six3, Six4, Skic2, Skint7, Skint9, Slamf1, Slc12a4, Slc13a1, Slc17a4, Rfc1, Slc1a3, Slc22a16,
Slc22a2, Slc22a8, Slc25a33, Slc25a41, Slc25a44, Slc26a11, Slc34a1, Slc35g3, Slc38a8, Slc44a3, Slc4a9, Slc51b, Slc52a3, Slc6a21, Slc7a6, Slfn1, Slfn10, Slfn9, Slitrk2, Slurp1, Smarcd3, Smg7, Smg8, Smim17, Smim20,
Smpd3, Smu1, Snapc1, Snapc3, Snapin, Snrnp25, Snrpa, Snrpd1, Snx2, Snx30, Soat1, Socs7, Sod3, Sorcs2, Sp3, Sp8, Spaca3, Spaca6, Spag16, Spata18, Spata20, Spata3, Spata31d1b, Spatc1, Spdye4a,
Sphk1, Spi1, Spint5, Spmip1, Spmip6, Spopl, Sppl2a, Spred2, Spta1, Sptbn1, Sptlc1, Sptlc2, Srbd1, Srd5a3, Srf, Srfbp1, Srrm4, Srsf5, Ssbp2, Sspn, Ssr4, Sstr2, Ssxb1, Ssxb13, Ssxb2,
St3gal1, St3gal4, St8sia1, Stag2, Stap2, Stbd1, Stc2, Stim1, Stk17b, Stmn3, Ston1, Stox1, Stpg4, Stra6, Styx, Suds3, Sulf1, Sult2a1, Sult2a2, Susd6, Suz12, Sva, Syce3, Sycn, Syk,
Sync, Synj2, Synj2bp, Syt13, Sytl3, Syvn1, Taar5, Tac4, Tanc2, Taok3, Tapbp, Tas1r2, Tas2r103, Tas2r144, Tbc1d10c, Tbc1d5, Tbcc, Tbx3, Tbx5, Tbxas1, Tcaim, Tcap, Tcf21, Tchp, Tcirg1,
Tedc1, Teddm1a, Tenm4, Polk, Tet2, Tex101, Tex11, Tex13b, Tex28, Tfap2a, Tfap2b, Tfeb, Tfrc, Tg, Tgif1, Tgm6, Themis, Thnsl1, Thy1, Ticam2, Tifa, Tlcd3b, Tln2, Tlnrd1, Tlr3,
Tm7sf3, Tmbim6, Tmc4, Tmc6, Tmc8, Tmco6, Tmed2, Tmem132b, Tmem141, Tmem161b, Tmem164, Tmem174, Tmem196, Tmem204, Tmem212, Tmem232, Tmem245, Tmem267, Tmem270, Tmem273, Tmem37, Tmem40, Tmem44, Tmem59l, Tmem92,
Tmf1, Tmprss11a, Tmprss3, Tmsb15a, Tnfsf15, Tnfsf18, Tnk1, Tnk2, Tnmd, Tnnt1, Tns4, Tnxb, Tomt, Top3a, Tpd52, Trappc2, Trappc3l, Trarg1, Trem2, Treml1, Trerf1, Trex2, Trim34a, Trim40, Trim46,
Trim8, Triobp, Trip6, Trmt5, Trnau1ap, Trpc2, Trpt1, Trpv5, Trub1, Try10, Tsc22d1, Tsc22d4, Tsen2, Tsen34, Tsen54, Tshz2, Tspan17, Tspan32, Tspan8, Tspo2, Tssk5, Ttc9c, Tti1, Ttll6, Ttll9,
Tuba3b, Tut4, Txndc2, Tyrobp, Uaca, Uba6, Ubp1, Ubqln2, Ubqln5, Ubxn10, Uchl4, Ufl1, Ugt1a7c, Unc5cl, Uncx, Upb1, Upp1, Uros, Usp10, Usp17la, Usp17lb, Usp17ld, Usp26, Ust, Utp20,
Vamp5, Vash1, Vash2, Vav2, Vezt, Vgll4, Vim, Vmn1r107, Vmn1r116, Vmn1r123, Vmn1r130, Vmn1r137, Vmn1r143, Vmn1r155, Vmn1r160, Vmn1r165, Vmn1r214, Vmn1r233, Vmn1r238, Vmn1r40, Vmn1r41, Vmn1r78, Vmn1r95, Vmn2r25, Vmn2r26,
Vmn2r32, Vmn2r43, Vmn2r49, Blm, Vrk3, Vsig2, Vta1, Vtcn1, Vwa1, Vwf, Wbp1l, Wdr11, Wdr18, Wdr4, Wdr43, Wipf2, Wls, Wmp, Wnt11, Wnt8b, Wnt9b, Wt1, Wtip, Wwc1, Xiap,
Xkr4, Xkr7, Yap1, Ythdc2, Zbtb32, Zbtb45, Zc3hav1, Zcchc3, Zdhhc25, Zeb1, Zeb2, Zfand3, Zfp110, Zfp185, Zfp287, Zfp352, Zfp382, Zfp384, Zfp385a, Zfp385c, Zfp42, Zfp51, Zfp521, Zfp523, Zfp534,
Zfp541, Zfp558, Zfp600, Zfp708, Zfp710, Zfp711, Zfp773, Zfp788, Zfp81, Zfp811, Zfp846, Zfp945, Zfp954, Zfp979, Zfp980, Zfp985, Zfp987, Zfyve28, Zic1, Zkscan14, Zkscan3, Zkscan5, Zmat4, Zmym1, Znhit6,
Zup1
